Organism: Mus musculus
Source: Gene Ontology annotations
Aspect: biological process
Evidence codes: IEA electronic annotation; ISO sequence orthology

Genes annotated directly (1):
- Rc3h1 (RING CCCH (C3H) domains 1): involved in, IEA; ISO

Further genes annotated to more specific terms (24):
- Dhx9 (DExH-box helicase 9)
- Tent4b (terminal nucleotidyltransferase 4B)
- Zfp36l1 (zinc finger protein 36, C3H type-like 1)
- Tnrc6a (trinucleotide repeat containing 6a)
- Dhx36 (DEAH-box helicase 36)
- Tnrc6b (trinucleotide repeat containing 6b)
- Hnrnpu (heterogeneous nuclear ribonucleoprotein U)
- Tent4a (terminal nucleotidyltransferase 4A)
- Zfp36l2 (zinc finger protein 36, C3H type-like 2)
- Cpeb3 (cytoplasmic polyadenylation element binding protein 3)
- Cnot1 (CCR4-NOT transcription complex, subunit 1)
- Ago2 (argonaute RISC catalytic subunit 2)
- Pabpc1 (poly(A) binding protein, cytoplasmic 1)
- Hnrnpd (heterogeneous nuclear ribonucleoprotein D)
- Helz (helicase with zinc finger domain)
- Csde1 (cold shock domain containing E1, RNA binding)
- Igf2bp1 (insulin-like growth factor 2 mRNA binding protein 1)
- Syncrip (synaptotagmin binding, cytoplasmic RNA interacting protein)
- Cnot7 (CCR4-NOT transcription complex, subunit 7)
- Ybx1 (Y box protein 1)
- Paip1 (polyadenylate binding protein-interacting protein 1)
- Tnrc6c (trinucleotide repeat containing 6c)
- Zfp36 (zinc finger protein 36)
- Tob1 (transducer of ErbB-2.1)

GO term: regulation of nuclear-transcribed mRNA catabolic process, deadenylation-dependent decay
Any process that modulates the frequency, rate or extent of nuclear-transcribed mRNA catabolic process, deadenylation-dependent decay.
Identifier: GO:1900151
Synonyms: regulation of deadenylation-dependent mRNA decay; regulation of mRNA breakdown, deadenylation-dependent decay; regulation of mRNA catabolic process, deadenylation-dependent; regulation of mRNA catabolic process, deadenylylation-dependent; regulation of mRNA catabolism, deadenylation-dependent; regulation of mRNA catabolism, deadenylylation-dependent
Parent terms: is a regulation of mRNA stability
Regulates: regulates nuclear-transcribed mRNA catabolic process, deadenylation-dependent decay
Child terms with annotated genes: negative regulation of nuclear-transcribed mRNA catabolic process, deadenylation-dependent decay (11); positive regulation of nuclear-transcribed mRNA catabolic process, deadenylation-dependent decay (14)
